Organism: Drosophila melanogaster
Source: Alliance of Genome Resources curated wild-type expression

Genes expressed here (8):
- Ilp7 (Insulin-like peptide 7): (adult stage, in situ reporter) PMID:18356529; (adult stage, immunohistochemistry) PMID:18356529
- CCAP (Crustacean cardioactive peptide): (adult stage, in situ reporter) PMID:22234859; (adult stage, in situ reporter) PMID:23784845; 1 more
- cas (castor): (wandering third instar larval stage, in situ reporter) PMID:22174086
- Optix (optix): (adult stage, in situ reporter) PMID:21530258
- AstA (Allatostatin A): (adult stage, in situ reporter) PMID:22345563
- sv (shaven): (embryonic stage 13, in situ reporter) PMID:12702651; (embryonic stage 14, in situ reporter) PMID:12702651
- Burs (Bursicon): (adult stage, in situ reporter) PMID:22234859; (third instar larval stage, in situ reporter) PMID:19118171; 1 more
- Ih (I[[h]] channel): (adult stage, in situ reporter) PMID:22314484

Further genes annotated to more specific terms (25):
l(2)Mai179, DAT, SerT, Octbeta1R, Trhn, elav, Gp150, dsx, Tbh, Lk, ap, amon, fru, Phm, Capa, NPF, VGlut, ple, sqz, FMRFa, sNPF, Tdc2, Hug, ChAT, CenB1A

Structure: subesophageal zone neuron
Any neuron (FBbt:00005106) that has its soma located in some subesophageal zone (FBbt:00051068).
Identifier: FBbt:00001972
Synonyms: SEZ neuron
Parent terms: is a CNS neuron
Child terms with annotated genes: FMRFamide SE2 neuron (4); bitter gustatory local interneuron (1); adult antennal lobe projection neuron of SEZ (1); gnathal ganglion neuron (20); adult neurosecretory cell of subesophageal zone (1); serotonergic SE neuron (3); FMRFamide SE3 neuron (1); adult fruitless aDT-h neuron (2); adult Hugin neuron (2)
